Organism: Homo sapiens
Source: miEAA, miRTarBase mature

microRNAs (1):
hsa-miR-375-3p

microRNA set: ESPNL
